Regulator: Tcf7l2 (transcription factor 7 like 2, T cell specific, HMG box)
Species: Mus musculus
Database: RegNetwork

Targets (24):
- Ccnd2 (cyclin D2)
- Jun (Jun proto-oncogene, AP-1 transcription factor subunit)
- Ruvbl1 (RuvB-like AAA ATPase 1)
- Smad4 (SMAD family member 4)
- Ccnd1 (cyclin D1)
- Crebbp (CREB binding protein)
- Ppard (peroxisome proliferator activator receptor delta)
- Mmp7 (matrix metallopeptidase 7)
- Ctbp2 (C-terminal binding protein 2)
- Hdac1 (histone deacetylase 1)
- Jup (junction plakoglobin)
- Ctnnb1 (catenin beta 1)
- Nlk (nemo like kinase)
- Ep300 (E1A binding protein p300)
- Birc5 (baculoviral IAP repeat-containing 5)
- Myc (Myc proto-oncogene, bHLH transcription factor)
- Hdac2 (histone deacetylase 2)
- Hnf4a (hepatic nuclear factor 4, alpha)
- Sox17 (SRY (sex determining region Y)-box 17)
- Traf1 (TNF receptor-associated factor 1)
- Ctbp1 (C-terminal binding protein 1)
- Mitf (melanogenesis associated transcription factor)
- Ccnd3 (cyclin D3)
- Fosl1 (fos-like antigen 1)
